Organism: Homo sapiens
Source: Harmonizome dataset Reactome Pathways 2014
Set type: pathway

Genes (86):
- COL9A2 (collagen type IX alpha 2 chain)
- COL27A1 (collagen type XXVII alpha 1 chain)
- COL8A2 (collagen type VIII alpha 2 chain)
- COL4A6 (collagen type IV alpha 6 chain)
- LAMB3 (laminin subunit beta 3)
- COL18A1 (collagen type XVIII alpha 1 chain)
- MMP13 (matrix metallopeptidase 13)
- COL11A1 (collagen type XI alpha 1 chain)
- PPIB (peptidylprolyl isomerase B)
- COL13A1 (collagen type XIII alpha 1 chain)
- COL6A3 (collagen type VI alpha 3 chain)
- CD151 (CD151 molecule (Raph blood group))
- CTSB (cathepsin B)
- LOXL4 (lysyl oxidase like 4)
- PCOLCE (procollagen C-endopeptidase enhancer)
- DST (dystonin)
- COL5A1 (collagen type V alpha 1 chain)
- COL8A1 (collagen type VIII alpha 1 chain)
- P3H1 (prolyl 3-hydroxylase 1)
- COL2A1 (collagen type II alpha 1 chain)
- COLGALT1 (collagen beta(1-O)galactosyltransferase 1)
- COL11A2 (collagen type XI alpha 2 chain)
- COL9A3 (collagen type IX alpha 3 chain)
- COL16A1 (collagen type XVI alpha 1 chain)
- BMP1 (bone morphogenetic protein 1)
- COL25A1 (collagen type XXV alpha 1 chain)
- CTSS (cathepsin S)
- COL15A1 (collagen type XV alpha 1 chain)
- CTSL (cathepsin L)
- LAMC2 (laminin subunit gamma 2)
- ITGA6 (integrin subunit alpha 6)
- COL21A1 (collagen type XXI alpha 1 chain)
- CTSV (cathepsin V)
- PCOLCE2 (procollagen C-endopeptidase enhancer 2)
- PLOD2 (procollagen-lysine,2-oxoglutarate 5-dioxygenase 2)
- ADAMTS2 (ADAM metallopeptidase with thrombospondin type 1 motif 2)
- COL6A1 (collagen type VI alpha 1 chain)
- COL3A1 (collagen type III alpha 1 chain)
- LOX (lysyl oxidase)
- COL23A1 (collagen type XXIII alpha 1 chain)
- COL4A5 (collagen type IV alpha 5 chain)
- COL4A4 (collagen type IV alpha 4 chain)
- LAMA3 (laminin subunit alpha 3)
- COL26A1 (collagen type XXVI alpha 1 chain)
- COL14A1 (collagen type XIV alpha 1 chain)
- PLOD3 (procollagen-lysine,2-oxoglutarate 5-dioxygenase 3)
- TLL2 (tolloid like 2)
- P3H3 (prolyl 3-hydroxylase 3)
- P4HB (prolyl 4-hydroxylase subunit beta)
- COL10A1 (collagen type X alpha 1 chain)
- MMP3 (matrix metallopeptidase 3)
- MMP9 (matrix metallopeptidase 9)
- COL22A1 (collagen type XXII alpha 1 chain)
- COL24A1 (collagen type XXIV alpha 1 chain)
- P3H2 (prolyl 3-hydroxylase 2)
- TLL1 (tolloid like 1)
- COL1A1 (collagen type I alpha 1 chain)
- COL4A1 (collagen type IV alpha 1 chain)
- COL4A2 (collagen type IV alpha 2 chain)
- MMP7 (matrix metallopeptidase 7)
- ADAMTS3 (ADAM metallopeptidase with thrombospondin type 1 motif 3)
- PLOD1 (procollagen-lysine,2-oxoglutarate 5-dioxygenase 1)
- PLEC (plectin)
- COL5A3 (collagen type V alpha 3 chain)
- ITGB4 (integrin subunit beta 4)
- COL9A1 (collagen type IX alpha 1 chain)
- LOXL2 (lysyl oxidase like 2)
- COL12A1 (collagen type XII alpha 1 chain)
- COLGALT2 (collagen beta(1-O)galactosyltransferase 2)
- COL28A1 (collagen type XXVIII alpha 1 chain)
- COL6A5 (collagen type VI alpha 5 chain)
- COL6A2 (collagen type VI alpha 2 chain)
- MMP20 (matrix metallopeptidase 20)
- COL6A6 (collagen type VI alpha 6 chain)
- COL19A1 (collagen type XIX alpha 1 chain)
- LOXL1 (lysyl oxidase like 1)
- SERPINH1 (serpin family H member 1)
- CRTAP (cartilage associated protein)
- ADAMTS14 (ADAM metallopeptidase with thrombospondin type 1 motif 14)
- COL5A2 (collagen type V alpha 2 chain)
- COL17A1 (collagen type XVII alpha 1 chain)
- COL1A2 (collagen type I alpha 2 chain)
- COL7A1 (collagen type VII alpha 1 chain)
- COL4A3 (collagen type IV alpha 3 chain)
- LOXL3 (lysyl oxidase like 3)
- COL20A1 (collagen type XX alpha 1 chain)

Gene set: Collagen formation
The chemical reactions and pathways resulting in the formation of collagen, any of a group of fibrous proteins of very high tensile strength that form the main component of connective tissue in animals. Collagen is highly enriched in glycine (some regions are 33% glycine) and proline, occurring predominantly as 3-hydroxyproline (about 20%). (Gene Ontology, GO_0032964)
Link: http://www.reactome.org/PathwayBrowser/#/R-HSA-1474290
